Organism: Homo sapiens
Source: miEAA, NPInter mature

microRNAs (14):
hsa-miR-4676-3p hsa-miR-433-3p hsa-miR-143-3p hsa-miR-186-3p hsa-miR-488-3p hsa-miR-4770 hsa-miR-613 hsa-miR-452-3p hsa-miR-892c-3p hsa-miR-494-3p hsa-miR-93-3p hsa-miR-7-2-3p hsa-miR-429 hsa-miR-6088

microRNA set: NONHSAG030064
